Organism: Arabidopsis thaliana
Source: Gene Ontology annotations
Aspect: biological process
Evidence codes: IEA electronic annotation; IEP expression pattern; IGI genetic interaction; IMP mutant phenotype

Genes annotated directly (14):
- APS2: involved in, IEP PMID:8647819
- SERAT2;1 (serine acetyltransferase 2;1): acts upstream of or within, IEP PMID:9380766
- CAT2: acts upstream of or within, IEP PMID:15032878 | involved in, IEA
- EIL1 (ETHYLENE-INSENSITIVE3-like 1): acts upstream of or within, IGI with EIL3 PMID:33060195; IMP PMID:33060195
- MGL (methionine gamma-lyase): involved in, IEP PMID:17169919
- SUE4 (Alpha/beta hydrolase related protein): acts upstream of or within, IMP PMID:20547563 | involved in, IEP PMID:36226797
- EIL3 (ETHYLENE-INSENSITIVE3-like 3): acts upstream of or within, IMP PMID:17114350; IGI with EIL1 PMID:33060195; IMP PMID:33060195
- VIP1 (VIRE2-interacting protein 1): acts upstream of or within, IMP PMID:20547563
- SULTR1;2 (sulfate transporter 1;2): acts upstream of or within, IEP PMID:18400935
- NIT3 (nitrilase 3): acts upstream of or within, IEP PMID:11967096
- ndhJ (NADH dehydrogenase subunit J): acts upstream of or within, IEP PMID:15032878
- APS3 (Pseudouridine synthase/archaeosine transglycosylase-like family protein): involved in, IEP PMID:10341446
- CAT1 (catalase 1): acts upstream of or within, IEP PMID:15032878 | involved in, IEA
- CAT3: acts upstream of or within, IEP PMID:15032878 | involved in, IEA

GO term: cellular response to sulfate starvation
Any process that results in a change in state or activity of a cell (in terms of movement, secretion, enzyme production, gene expression, etc.) as a result of deprivation of sulfate.
Identifier: GO:0009970
Synonyms: cellular response to sulphate starvation
Parent terms: is a cellular response to starvation
